THAP12 (THAP domain containing 12)
Homo sapiens, ChEA3 tissue library, pancreas

Content: genes co-expressed with the factor in samples of this tissue

Co-expressed genes (300):
URI1, ZFP91, OPA1, CDV3, PTP4A2, UBA2, FYTTD1, ZNF845, USP12, TCEA1, MIOS, SETD3, HMGN4, BIRC2, RBM27, UHMK1, PIK3CA, ZNF146, DCLRE1A, FBXO45, TAF5L, MOB1A, STAG1, SP3, ABCE1,
GABPA, BZW1P2, STRN, ANKRD40, DCAF17, OSBPL11, NUP153, MTM1, CUL3, GTF2A1, RAP2A, RPL4, CEP120, NAA50, PIK3CB, NOL10, ACAP2, RPS24, RHOT1, ETF1, GTF2E1, SYNCRIP, TOMM70, LSM14A, ASB7,
DDX21, YES1, SPAST, ADO, SHLD2, PTPN11, OBI1, RRN3, CEBPZ, MSL2, ALKBH8, CHUK, CUL5, AAGAB, RPL39, ITCH, PARG, CTDSPL2, TBK1, FAM76B, FAM199X, PPP6R3, ZNF45, DEK, RPS6KC1,
XRN2, TBCEL, DCUN1D1, NEDD1, API5, AL022067.1, PPP3R1, GSPT1, TNPO1, HSPA4, KBTBD8, NOP14, WDR43, KPNA4, KDM1B, SMIM13, TWF1, IPO5, SENP1, C5orf22, RRAS2, LARP4, STARD7, HSPA9, RP2,
MCMBP, RBM12, AL109923.1, BTBD1, WAPL, TRIM37, ANKRD13C, EIF3E, ARMC1, RNGTT, RC3H2, HAUS6, ZNF184, PIKFYVE, IDE, CUL1, RMND5A, AP4E1, MFN1, MAP3K7, TTC27, COP1, VAMP7, NKAPD1, XPOT,
LIN54, TBC1D12, SET, XPO4, WDFY1, ABRAXAS2, NUS1, UBQLN1, FAM20B, AMD1, XRCC5, KBTBD2, USP1, RP11-717K11.2, NUP98, AZIN1, NUP50, IPO7, DDX50, RECQL, SOCS4, RNF169, FOXN2, GNA13, NRAS,
WASHC2C, RPL36A, CSNK1G3, CDYL, EIF2A, TRUB1, GFM1, MTPN, DDX6, SMU1, WDR26, FGFR1OP2, EEF1B2, PPP2R5C, DHX9, CLPX, VIRMA, RPS17, ZNF143, BLTP3B, ZNF267, TOPBP1, STYX, GTF3C3, COPS2,
IPO11, RPAP3, IPO8, TRIP12, FAR1, OSGIN2, ZNF449, EIF3D, FXR1, METAP2, FAF1, HNRNPK, TSR1, PPP1R8, ZNF569, KCTD20, HMG20A, UBR7, FBXO11, SCAF8, HPS3, MARCHF7, XRCC6, RPS12, HNRNPF,
FBXW11, ZBTB24, RPL23AP42, ADPRH, OSBPL8, CDK17, CSNK1A1, KCMF1, PUS7, PPP2R5A, ZNF317, MRPS31P4, RAB6A, ACTR2, WDCP, AP1AR, BZW1, FAM91A1, ETAA1, HNRNPC, HNRNPR, FHIP2A, TMX2P1, ZNF510, OTUD6B,
MTFR1, SCYL2, KRR1, TUBGCP3, DLAT, SGPP1, POT1, TFAM, MAPK1, UTP18, POLE3, SIRT1, RPL26, MTMR2, DENND5A, EIF4B, USP32, EIF5A2, TXNRD1, ZFP1, PARN, CAPRIN1, PUM2, CCNY, MTMR12,
PPM1B, RP11-611O2.3, PPP4R1, STX6, NXT2, ARHGAP19, IMPA1, KPNA1, ETS1, NCOA4, ZBTB2, SAP30L, TRAPPC8, TCFL5, MSANTD3, ZNF263, ZFR, MTIF2, CEP20, ZNF304, PIK3R4, GPATCH11, CDC40, ZNF180, FUBP1,
NACA, CAB39, PDS5A, SIN3A, MBLAC2, NRDC, MTMR1, AGPS, CFAP97, ATG5, SDE2, EPRS1, ZFP69B, ZBTB6, PI4K2B, RAD18, ACTR3, RDX, CNOT6, POLR2B, VCPIP1, MIEF1, APPL1, JADE3, SWAP70
